Organism: Homo sapiens
Source: UniBind robust binding sites (part 4 of 8)
Method: ChIP-seq peaks with a well-placed motif match, within 1000 bases of a transcription start site; from most of the collection's experiments

Genes with a site, most supported first, continued:
ATP5IF1, ENSG00000290123, SESN2, SNHG12, TMEM39B, AL445248.1, CCDC28B, ENSG00000290045, MTMR9LP, AK2, ZNF362, SFPQ, TRAPPC3, LSM10, ZC3H12A, LITATS1, MIR6732, MEAF6, MANEAL, INPP5B, LINC01343, RRAGC, RRAGC-DT, PPIEL, PABPC4,
ZFP69, ERMAP, SVBP, AL139289.3, ARTN, TMEM53, ARMH1, RNU5D-1, PLK3, ENSG00000291138, MOB3C, TAL1, FOXD2, DMRTA2, AL049637.2, ECHDC2, LRP8, ENSG00000230138, DHCR24, ENSG00000233203, AC096536.2, LINC00466, ALG6, CACHD1, DNAJC6,
ENSG00000290094, PDE4B, LRRC40, SAMD13, AC092807.1, CLCA1, SELENOF, HS2ST1, PKN2, PKN2-AS1, LRRC8C, LRRC8C-DT, ENSG00000271949, LRRC8D, ENSG00000272931, HFM1, GFI1, FNBP1L, BCAR3, MIR760, AL049796.1, ENSG00000280040, RNPC3, RNPC3-DT, THAP3P1,
AL450468.2, KCNC4-DT, WDR77, ATP5PB, LRIG2, LRIG2-DT, CD58, MIR942, RNVU1-15, ENSG00000287978, RNVU1-8, CHD1L, NBPF11, ENSG00000206828, LINC00869, ANP32E, ADAMTSL4, MIR4257, ENSA, LOC112268239, SNX27, S100A2, ILF2, ADAR, THBS3-AS1,
MIR92B, HCN3, RIT1, ENSG00000289593, SH2D2A, DUSP23, DCAF8, DCAF8-DT, F11R, ARHGAP30, UCK2, SFT2D2, SLC19A2, Z99572.1, PRRC2C, XPR1, AL355482.2, GLUL, DHX9, ENSG00000287808, NIBAN1, PTGS2, ENSG00000273129, DENND1B, CAMSAP2,
PHLDA3, ARL8A, PTPN7, KLHL12, AL592146.2, RNA5SP75, DSTYK, LEMD1, IKBKE, AC244034.2, RASSF5, PLXNA2, ENSG00000288738, DTL, INTS7, PACC1, ATF3, MARK1, DUSP10, TMEM63A, GJC2, LOC101927401, RNF187, ENSG00000279306, CCSAP,
NTPCR, ENSG00000289305, LNCATV, ERO1B, MAP1LC3C, DRC8, GCSAML, DIP2C-AS1, ENSG00000234962, ENSG00000289882, ENSG00000291045, TUBAL3, PROSER2-AS1, FAM107B, SUV39H2, ENSG00000272853, HACD1, SVIL-AS1, LOC105376473, MAP3K8, ENSG00000289874, ZEB1, ZEB1-AS1, EPC1, ZNF33B,
LOC105378268, ENSG00000259869, WASHC2C, ENSG00000290460, NCOA4, WASHC2A, WASHC2EP, CISD1, EGR2, REEP3, CTNNA3, CCAR1, MACROH2A2, AIFM2, PCBD1, DNAJB12, P4HA1, ANXA7, POFUT4, ENSG00000279689, ENSG00000272916, VDAC2, ENSG00000227271, ZCCHC24, AL512662.2,
TMEM254, ENSG00000230091, ENSG00000226659, AL844892.2, RNU1-19P, PTEN, KLLN, MLDHR, RNLS, ENSG00000289952, STAMBPL1, LIPA, FGFBP3, IDE, HHEX, SLC35G1, HELLS, TCTN3, FRAT1, FRAT2, ENSG00000225850, ZDHHC16, EXOSC1, MMS19, UBTD1,
MARVELD1, CWF19L1, OLMALINC, ENSG00000289301, BTRC, OGA, KCNIP2-AS1, LDB1, GBF1, GSTO2, MIR4482, ABLIM1, PLEKHA1, HMX3, FAM53B, AL157888.1, BCCIP, UROS, DOCK1, ENSG00000289568, AC136475.5, LOC124906938, RASSF7, LMNTD2, MIR210,
MIR210HG, TALDO1, ENSG00000287935, PHLDA2, OSBPL5, FAM86GP, TRIM68, AC091564.6, ZNF215, AC087280.2, AMPD3, EIF4G2, ENSG00000289976, ENSG00000255400, PARVA, PSMA1, ABCC8, ENSG00000287898, NAV2, ENSG00000270607, ENSG00000281880, WT1-AS, WT1, CCDC73, HIPK3,
FBXO3, LINC02722, CAT, IFTAP, RAG2, ENSG00000255007, AMBRA1, ENSG00000254780, AP000781.1, AP000640.1, TKFC, DDB1, SYT7, FADS2, FADS1, NAA40, MACROD1, FERMT3, RASGRP2, MAP4K2, ATG2A, SPDYC, POLA2, ENSG00000285816, AP000944.6,
TIGD3, ENSG00000290057, ENSG00000278050, LTBP3, SIPA1, C11orf68, PACS1, AP006287.2, B4GAT1, B4GAT1-DT, SPTBN2, SSH3, CLCF1, ENSG00000256514, AP003419.3, PITPNM1, GSTP1, NDUFV1, NDUFV1-DT, FAM86C2P, TCIRG1, ENSG00000289908, STARD10, POLD3, NEU3,
EMSY, EMSY-DT, RSF1, AAMDC, KCTD14, USP35, KCTD21, CCDC83, ENSG00000279742, EED, ENSG00000288809, SMCO4, YAP1, YAP1-DT, KBTBD3, ALKBH8, CUL5, AP003307.1, DDX10, DLAT, RBM7, C11orf71, ENSG00000255663, CD3D, DDX6,
AP004609.3, C2CD2L, NLRX1, NECTIN1, ENSG00000254854, JHY, GRAMD1B, IGSF9B, VPS26B, NCAPD3, LINC02714, AC005293.1, CD9, LPAR5, CDCA3, TPI1, RBP5, C3AR1, RIMKLB, CLEC9A, ENSG00000256803, ARHGDIB, DERA, SPX, LDHB,
ENSG00000285854, BCAT1, ENSG00000255921, ITPR2, PPFIBP1, MRPS35, ENSG00000256377, AC009511.2, DENND5B, RESF1, ENSG00000255760, FGD4, AC090630.1, SCAF11, SLC38A1, PCED1B-AS1, KANSL2, TMT1A, ENSG00000289695, MAP3K12, TARBP2, AC023509.3, ATP5MC2, HOXC4, TMT1B,
MYL6, MYL6B-AS1, COQ10A, CS, ENSG00000257303, SPRYD4, BAZ2A, HSD17B6, PRIM1, NAB2, SHMT2, AC137834.2, GLI1, AGAP2-AS1, ATP23, KICS2, ENSG00000243024, LINC02420, AC020656.2, LYZ, KCNMB4, ENSG00000258168, LOC124902964, LNCOG, ZDHHC17,
E2F7, KITLG, LOC105369885, AC010201.3, GALNT4, ENSG00000270344, LOC105369908, SOCS2, SOCS2-AS1, NR2C1, PGAM1P5, SNRPF, SNRPF-DT, SLC25A3, APAF1, IGF1, NFYB, TMEM263, ENSG00000258072, WSCD2, DAO, AC007637.1, TCHP, ENSG00000286220, ENSG00000290863,
ATP2A2, AC079384.2, MAP1LC3B2, VSIG10, BICDL1, RPLP0, PXN-AS1, PXN, RNU4-2, RNU4-1, RNF10, LOC128071547, ORAI1, ENSG00000280138, NCOR2, AACS, ENSG00000279650, AC148477.4, CRYL1, IL17D, AL161772.1, LNX2, ALOX5AP, B3GLCT, PDS5B,
ENSG00000288767, COG6, SUGT1P3, CCDC122, LACC1, AL138963.4, CAB39L, SETDB2, ARL11, INTS6-AS1, NEK5, LOC101929657, LMO7, LMO7-AS1, RBM26, RBM26-AS1, DZIP1, ENSG00000234267, FARP1, STK24, ENSG00000224418, DOCK9, ZIC2, ARGLU1, ENSG00000272274,
MIR8073, RAB20, MCF2L, ENSG00000235280, ENSG00000289354, OSGEP, APEX1, ENSG00000259060, ANG, RNASE4, ENSG00000259171, ENSG00000259003, ENSG00000259054, SLC7A7, BCL2L2-PABPN1, AP1G2, JPH4, CARMIL3, AP4S1, STRN3, RN7SL1, LRR1, L2HGDH, DMAC2L, CDKL1,
AL359397.1, RTRAF, STYX, GNPNAT1, GNPNAT1-DT, PELI2, AL138995.1, LOC124903324, PSMA3, RHOJ, SGPP1, HSPA2-AS1, MIR4706, PALS1, ARG2, ACTN1-DT, AL391262.1, ENSG00000252839, ENSG00000258376, ENSG00000133961, FOS, TTLL5, ERG28, LINC02288, STON2,
HISLA, ENSG00000275198, CALM1, AL135818.2, CCDC88C, AL049839.3, ENSG00000258620, AL132711.1, ENSG00000258404, DYNC1H1, MIR4309, INF2, MTA1, MTA1-DT, NIPA1, APBA2, MTMR10, ENSG00000259720, FMN1, ENSG00000288808, INAFM2, EHD4, PLA2G4E-AS1, CAPN3, PATL2,
AC051619.6, SQOR, DUT, DUT-AS1, TRPM7, LOC128092252, SCG3, LYSMD2, TMOD3, LEO1, MAPK6-DT, ENSG00000285253, TCF12-DT, CCNB2, RAB8B, APH1B, AC007950.2, HERC1, CIAO2A, RNU5A-1, RNU5B-1, DIS3L, DIS3L-AS1, RNU6-1, CALML4,
ENSG00000289998, TLE3, UACA, MYO9A, SENP8, SNX33, ISL2, ENSG00000278991, LINGO1, ENSG00000290666, CHRNA5, ADAMTS7, ABHD17C, CPEB1, CPEB1-AS1, ISG20, POLG, POLG-DT, ENSG00000279708, ARPIN, ARPIN-AP3S2, RN7SL346P, RN7SL363P, FURIN, MAN2A2,
FAM174B, ENSG00000289200, NR2F2, MIR1469, ENSG00000259275, IGF1R, TARS3, MCRIP2, FBXL16, HAGHL, LMF1, SSTR5, SSTR5-AS1, TELO2, NME3, GFER, RAB26, E4F1, ZG16B, FLYWCH1, AC004233.3, TNFRSF12A, CLDN6, HCFC1R1, THOC6,
MMP25, TRAP1, TFAP4, CORO7-PAM16, CORO7, UBALD1, MGRN1, ENSG00000260338, RMI2, LOC105371083, LITAF, RRN3, ENSG00000260735, RPS15A, TMC7, USP31, PLK1, PRKCB, APOBR, SPNS1, ENSG00000261067, SPN, CDIPT, CDIPTOSP, AC120114.2,
SMG1P5, ENSG00000273724, SEPHS2, ENSG00000261332, ZNF689, ENSG00000289491, BCL7C, MIR762, BCKDK, FUS, PYCARD-AS1, ABCC11, ENSG00000261092, ENSG00000288801, RPGRIP1L, FTO, AC018553.2, ADGRG3, GOT2, ENSG00000245768, CKLF, CKLF-CMTM1, PDP2, MATCAP1, AC020978.4,
PLA2G15, PDPR, ENSG00000260156, AC009053.2, PDPR2P, TMEM231, NUDT7, C16orf46-AS1, AC099524.1, ENSG00000289733, KIAA0513, ENSG00000289551, BANP, GALNS, TRAPPC2L, AC135782.3, URAHP, GEMIN4, DBIL5P, TIMM22, SLC43A2, AC090617.1, MNT, NCBP3, P2RX1,
ZFP3, ZFP3-DT, ENSG00000274114, ENSG00000290366, ENSG00000267047, SLC16A13, ENSG00000262302, CLDN7, TNFSF12, TNFSF12-TNFSF13, ENSG00000288929, ENSG00000288748, VAMP2, SNORD118, AURKB, USP43, AC118755.2, HS3ST3B1, PMP22, LOC124903931, ENSG00000279660, AC093484.2, SNHG29, SPECC1, SPECC1-DT,
ENSG00000233098, WSB1, ENSG00000263368, SPAG5, ENSG00000227543, AC010761.6, NUFIP2, TP53I13, ENSG00000290082, SSH2, EFCAB5, ATAD5, AC138207.4, EVI2B, ENSG00000278977, RHOT1, LNCMB1, C17orf75, CDK5R1, RFFL, ENSG00000267321, GGNBP2, TADA2A, ENSG00000265460, CDK12,
GRB7, PSMD3, P3H4, FKBP10, STAT3, ATP6V0A1, VAT1, ATXN7L3-AS1, ITGA2B, HEXIM1, AC142472.1, WNT3, CDC27, KPNB1, NFE2L1, NFE2L1-DT, HOXB3, HOXB9, SPOP, ITGA3, PICART1, SPATA20, TOM1L1, MIR142, MIR142HG,
MIR4736, TRIM37, LOC124904039, LINC02875, LOC107985020, TCAM1P, PRR29, ICAM2, AMZ2P1, WIPI1, CDC42EP4, LLGL2, MYO15B, ERLN, GALK1, UNK, MIR4738, UNC13D, AC087289.5, UBALD2, SPHK1, SNHG16, AC015802.4, ST6GALNAC1, TMC6,
CBX4, CEP131, TMEM105, MAFG-AS1, HEXD, OGFOD3, FN3KRP, ENSG00000263063, ZBTB14, RALBP1, LINC01254, LDLRAD4, ZNF519, TTC39C-AS1, RNF138, ENSG00000265008, MOCOS, COSMOC, MIR924HG, HAUS1, PIAS2, NEDD4L, ZCCHC2, PHLPP1, CYB5A,
AC103808.3, ENSG00000266256, ATP9B, ENSG00000279637, HSBP1L1, PARD6G-AS1, AC010641.2, GZMM, ARID3A, TMEM259, RNU6-2, POLR2E, DAZAP1, PLK5, AC027307.1, MKNK2, ZNF57, LRG1, ENSG00000267385, LOC105372253, SAFB2, SAFB, ENSG00000289543, NDUFA11, ENSG00000267740,
KHSRP, SLC25A23, MIR6791, SH2D3A, MCOLN1, PRR36, MAP2K7, AC010336.1, ENSG00000167774, RPS28, NDUFA7, ZNF560, AC008567.2, MIR4322, S1PR2, MRPL4, ENSG00000167807, FDX2, PDE4A, KEAP1, SLC44A2, QTRT1, CARM1, KANK2, RGL3,
ZNF69, ENSG00000257355, ZNF878, ENSG00000213297, ZNF625, ZNF442, ZNF443, ENSG00000268870, NACC1, AC011446.3, ENSG00000267582, MISP3, SMIM46, ADGRE5, SYDE1, RASAL3, F2RL3, NR2F6, SLC27A1, MAST3, IFI30, MPV17L2, PDE4C, HOMER3, ENSG00000269019,
ENSG00000288837, ZNF506, ENSG00000267581, ZNF253, ZNF85, ENSG00000289297, ZNF100, ZNF492, ZNF730, ENSG00000269107, ENSG00000283201, AC092329.4, ZNF681, CCNE1, GPI, FXYD5, HAUS5, HAUS5-DT, RBM42, APLP1, HCST, ENSG00000267786, WDR62, THAP8, ENSG00000279504,
ZNF146, ZNF565, AC092295.1, ZNF260, ZNF345, ENSG00000291239, ZFP30, RASGRP4, ACTN4, ENSG00000267375, FBXO27, PAK4, DYRK1B, ENSG00000187534, SERTAD3, B9D2, AC011462.2, GSK3A, ENSG00000279539, PRR19, PAFAH1B3, LYPD5, CEACAM16-AS1, NECTIN2, MARK4,
PPP1R13L, POLR1G, EML2, MIR330, SIX5, ENSG00000269151, ARHGAP35, NPAS1, TMEM160, C5AR2, MEIS3, NAPA, PLA2G4C, SYNGR4, TMEM143, BAX, PPFIA3, C19orf73, MIR150, MED25, AC008655.2, C19orf81, CLEC11A, AC010325.2, ETFB,
ENSG00000268957, FPR1, ZNF610, LOC122539214, ZNF321P, ZNF845, ZNF765, ZNF813, SYT5, PTPRH, BRSK1, COX6B2, ISOC2, ZNF135, ZNF329, AC012313.9, LOC105373352, ENSG00000236008, ASAP2, YWHAQ, KLF11, NBAS, AC010745.4, LINC01376, MIR4757,
TP53I3, PFN4, ENSG00000276087, ADCY3, DNAJC27, DNAJC27-AS1, RAB10, SELENOI, ADGRF3, MAPRE3, AGBL5-AS1, NRBP1, YPEL5, LINC03063, ABCG5, ABCG8, SOCS5, ENSG00000222005, CALM2, ENSG00000234690, MSH2, PRORSD1P, CCDC88A, LOC100129434, XPO1,
ENSG00000226756, C1D, ARHGAP25, ADD2, ZNF638, PRADC1, DOK1, LOXL3, MRPL19, ENSG00000182814, SUCLG1, ENSG00000289076, AC062037.3, MAT2A, PARTICL, VAMP8, POLR1A, PTCD3, KDM3A, MRPS5, LINC03052, ENSG00000291126, STARD7, ENSG00000204685, ARID5A,
ANKRD39, TMEM131, AC079447.1, C2orf15, NMS, LOC105373508, IL18R1, NCK2, ZC3H8, IL36RN, PAX8-AS1, AC012508.1, AC012508.2, MED15P3, LOC105373682, IFIH1, GCA, TTC21B, STK39, TLK1, DCAF17, METTL8, PDK1, ENSG00000225205, ATF2,
MIR933, AC096649.1, LINC01116, LINC01117, IFT70B, ITPRID2, ENSG00000260742, ANKAR, MFSD6, MYO1B, MYO1B-AS1, CCDC150, ENSG00000282836, PLCL1, C2orf69, LOC101927687, CCNYL1, FZD5, LINC01963, SMARCAL1, ENSG00000235042, ENSG00000233143, TTLL4, RETREG2, ATG9A,
ANKZF1, MIR153-1, PTPRN, DNPEP, GMPPA, AP1S3, MRPL44, DOCK10, MIR4777, PTMA, GIGYF2, NGEF, LOC101928881, ENSG00000289129, AGAP1, HDAC4, HDAC4-AS1, D2HGDH, AC114730.1, TBC1D20, CPXM1, PTPRA, DNAAF9, ADISSP, CENPB,
ENSG00000274949, MAVS, SMOX, PRNP, AL133396.2, PCNA, CDS2, SNAP25, KAT14, PET117, DZANK1, POLR3F, RALGAPA2, NINL, HM13-AS1, COMMD7, ENSG00000285382, ZNF341, LOC124904890, AHCY, ITCH, ENSG00000289720, MYH7B, GSS, SPAG4,
EPB41L1, RBL1, AL136172.1, SRC, AL109614.1, BLCAP, PPP1R16B, PKIG, ENSG00000243995, LOC105372630, NCOA5, KCNB1, NFATC2, BCAS1, PMEPA1, NKILA, ENSG00000291067, VAPB, GNAS, SYCP2, FAM217B, PSMA7, SS18L1, ENSG00000273812, ENSG00000289634,
BIRC7, MIR3196, FNDC11, LOC105377134, BTG3, AP001442.1, ITSN1, CRYZL1, ENSG00000237945, LOC124905013, ENSG00000159216, LINC01436, CBR1, ENSG00000289001, CHAF1B, CLDN14-AS1, ENSG00000289221, PSMG1, AF129408.1, TFF3, PFKL, ADARB1, SLC19A1, LOC101928796, ENSG00000289511,
MIR648, SLC25A1, SEPTIN5, SEPT5-GP1BB, TANGO2, CRKL, AIFM3, IGLV3-19, C22orf15, CRYBB2, PITPNB, TTC28-AS1, ENSG00000277460, TBC1D10A, PES1, RBFOX2, IFT27, ENSG00000287236, RAC2, GCAT, MICALL1, PLA2G6, KDELR3, DDX17, APOBEC3B,
PDGFB, SLC25A5P1, SIRAL2, ENSG00000235159, ENSG00000289044, LINC00898, EPIC1, MIR3667HG, ZBED4, MIR6821, CR559946.1, SETMAR, BHLHE40-AS1, BRK1, GHRL, NUP210, LINC00620, RFTN1, KAT2B, ZNF385D-AS1, RARB, EOMES, RBMS3, RBMS3-AS3, CMTM7,
GOLGA4-AS1, ENSG00000288972, DLEC1, SCN5A, AC092053.2, SEC22C, NKTR, HIGD1A, ENSG00000280571, KRABD1, ENSG00000273291, CCRL2, CCR5AS, CCDC12, NBEAL2, CELSR3, NDUFAF3, MIR191, LAMB2, MIR5193, LINC03143, RASSF1, RASSF1-AS1, ENSG00000235058, NPRL2,
CYB561D2, ENSG00000272104, CISH, ENSG00000280422, TWF2, PPM1M, RFT1, CHDH, IL17RB, AC097358.2, THOC7, MAGI1-IT1, KBTBD8, AC020655.1, ARL6IP5, FOXP1, ZNF717, LINC02008, ENSG00000242759, DUBR, BBX, CD47, NECTIN3, ENSG00000242242, ZDHHC23,
AC128687.2, ARHGAP31, ARHGAP31-AS1, RABL3, GTF2E1, HCLS1, PARP9, DTX3L, ITGB5, MBD4, IFT122, DNAJC13, NPHP3, NPHP3-AS1, NPHP3-ACAD11, RYK, STAG1, STAG1-DT, ARMC8, FOXL2, FOXL2NB, RNF7, ENSG00000285558, ATP1B3, SLC9A9,
PLSCR2, ENSG00000279320, ENSG00000244541, ERICH6, ERICH6-AS1, MRPL42P6, P2RY1, PLCH1, IQCJ-SCHIP1, TNIK, ENSG00000279673, AC104640.1, ENSG00000240429, ATP11B, ENSG00000240063, KLHL6, MIR1224, THPO, ENSG00000289500, LOC124909475, AC069213.1, DYNLT2B, TM4SF19-AS1, ENSG00000272741, TM4SF19,
ENSG00000273331, NRROS, ENSG00000288990, ENSG00000226435, ENSG00000291192, ZNF718, ZNF141, AC079140.6, ENSG00000248564, ABCA11P, DGKQ, SLC26A1, AC147067.1, NICOL1, POLN, HAUS3, ENSG00000290263, FAM193A, STX18, STX18-AS1, STK32B, WFS1, MAN2B2, KIAA0232, LOC389199,
SLC2A9-AS1, SLC2A9, ENSG00000250634, MED28, MED28-DT, LCORL, ENSG00000251516, PI4K2B, SEPSECS, ENSG00000281501, TLR1, RHOH, RNA5SP160, ATP8A1, ENSG00000260519, OCIAD2, ENSG00000287534, ENSG00000285711, CNOT6L, AC112253.1, ANTXR2, GPAT3, AFF1, PPM1K, PPM1K-DT,
HERC5, EIF4E, AC019131.1, SLC39A8, AC096577.1, MCUB, GTF2IP12, ENSG00000291203, PDE5A, PRDM5, ANXA5, SPRY1, NOCT, ENSG00000288785, SCOC, TBC1D9, ENSG00000273472, ARHGAP10, DCLK2, TRIM2, ENSG00000288637, MND1, TMEM131L, NUDT19P5, LOC101928007,
TMEM144, ENSG00000198948, GALNT7, GALNT7-DT, MTNR1A, ENSG00000272297, LOC124900931, LINC02982, TERT, MRPL36, NDUFS6, AC025187.1, ANKRD33B, ANKH, ENSG00000272057, RETREG1, CARD6, ENSG00000251131, PARP8, ENSG00000289056, ARL15, ENSG00000288957, MCIDAS, IL6ST, IL6ST-DT,
PDE4D, TNPO1, ENC1, FAM169A, IQGAP2-AS1, ENSG00000251001, ATG10, ENSG00000289462, POLR3G, MBLAC2, LYSMD3, NR2F1, AC104123.1, AC020900.1, ERAP1, LOC105379109, EFNA5, ENSG00000271849, STARD4-AS1, ENSG00000224032, SNORA13, TRIM36, PPIC, ENSG00000249996, ISOC1,
LINC02863, SKP1, UBE2B, ENSG00000273345, LINC01843, MACROH2A1, AC026691.1, CDC25C, ENSG00000120709, EGR1, PURA, LOC124900193, VTRNA1-1, ENSG00000292256, FCHSD1, ENSG00000289478, SLC36A1, MIR3142HG, ATP6V0E1, BNIP1, ENSG00000253172, ENSG00000253428, CLTB, GPRIN1, UIMC1,
RGS14, PDLIM7, N4BP3, ZNF354B, MGAT4B, SQSTM1, MRNIP, MRNIP-DT, TBC1D9B, MAPK9, MAPK9-DT, DUSP22, ENSG00000287265, LINC01622, ENSG00000218027, NRN1, RREB1, DSP, DSP-AS1, LOC105374910, JARID2, JARID2-AS1, ENSG00000289981, ALDH5A1, TDP2,
ACOT13, GMNN, TRIM38, LINC02980, H4C2, HFE, H4C4, H4C5, ENSG00000290009, ZNF391, H4C11, H4C13, SCAND3, SCAND3-AS1, TRIM15, PPP1R18, SFTA2, ENSG00000233529, TCF19, CCHCR1, ABHD16A, HSPA1A, HSPA1L, NEU1, AL645941.1,
BLTP3A, FANCE, LINC03135, ARMC12, ENSG00000232909, CDKN1A, DINOL, DNAH8, KIF6, MOCS1, TUBBP9, TREML2, FOXP4, FOXP4-AS1, UBR2, BICRAL, TTBK1, AARS2, MCM3, PAQR8, ELOVL5, KIAA1586, SCAT8, ADGRB3, MTO1,
BCKDHB, CEP162, SLC35A1, ANKRD6, HACE1, ENSG00000271099, LIN28B, LIN28B-AS1, ENSG00000290011, PREP, ZBTB24, ZBTB24-DT, CDK19, FYN, HDAC2, ENSG00000228624, HEY2, RNF146, SAMD3, TMEM200A, STX7, VNN2, SGK1, LOC124901407, AHI1,
AHI1-DT, ENSG00000286646, MAP3K5, ABRACL, CITED2, ADGRG6, PHACTR2, EPM2A, AL023806.1, ENSG00000289851, AL138916.2, ZC3H12D, SNX9, SYNJ2, DYNLT1, LPAL2, MPC1, ENSG00000261420, RNASET2, GPR31, ENSG00000226445, PDGFA, GET4, COX19, GPR146,
SNX8, ZNF853, ICA1, ENSG00000229970, ENSG00000244239, COXFA4, AC007029.1, LOC105375170, GSDME, OSBPL3, GGCT, NT5C3A, MATCAP2, ANLN, LINC01448, ENSG00000290065, LOC124901619, SNHG15, SNORA9, SEPTIN7P2, ENSG00000291208, UPP1, IKZF1, ZNF713, ENSG00000249773,
ZNF680, ASL, ELN-AS1, ENSG00000290729, ENSG00000289059, RSBN1L, PCLO, TP53TG1, ENSG00000273623, ENSG00000276185, CROT, AC003991.1, AKAP9, CYP51A1, CYP51A1-AS1, CDK6-AS1, SAMD9, GNG11, PPP1R9A, DYNC1I1, ATP5MF, ATP5MF-PTCD1, GJC3, AC004522.3, MIR4658,
AC092849.2, NYAP1, LRCH4, FBXO24, SERPINE1, DNAJC2, KMT2E, ENSG00000239569, IFRD1, TMEM168, ING3, CCDC136, IRF5, WDR91, ZC3HAV1, AC083880.1, KDM7A, KDM7A-DT, RNU1-58P, TCAF1, CUL1, AC005229.4, ZNF783, ZNF777, ZNF767P,
LOC728743, ABCB8, FASTK, AGAP3, ENSG00000290095, ENSG00000239911, RBM33, RBM33-DT, AC009403.2, ENSG00000243479, LOC105375614, AGPAT5, ENSG00000249898, FAM86B3P, FDFT1, AC069185.1, DLC1, INTS10, SLC39A14, PDLIM2, LOC105379321, AC107373.2, NEFL, FBXO16, LOC107986935,
GTF2E2, WRN, PURG, PLEKHA2, ADAM9, TM2D2, HGSNAT, ENSG00000290028, AC064807.2, AC064807.3, OPRK1, LYPLA1, LYN, CHD7, ARMC1, MTFR1, AC084082.1, VXN, RDH10-AS1, STAU2, ZC2HC1A, ENSG00000286675, IL7, ENSG00000285744, LRRCC1,
TMEM64, LOC124906712, NIPAL2, ATP6V1C1, AP003550.1, CTHRC1, MTBP, MRPL13, PVT1, ZFAT, PTK2, DENND3, DENND3-AS1, LYNX1, LYNX1-SLURP2, LY6S-AS1, RHPN1, RHPN1-AS1, ZC3H3, RN7SKP175, AC067930.8, LOC100310756, GFUS, SCRIB, MROH1,
DGAT1, CPSF1, AC233992.3, VPS28, RN7SL592P, ECM1P1, BRD10, MIR4665, TTC39B, CCDC171, DENND4C, CDKN2A, ELAVL2, AL161628.1, TUSC1, TAF1L, SPINK4, UBAP2, ENSG00000288949, RN7SKP114, MYORG, RUSC2, SLC25A51, SHB, KLF9,
LINC01504, GCNT1, SYK, ANKRD19P, LOC101929748, ENSG00000288271, FAM120A, MIR1302-8, TRIM14, GALNT12, LOC124902229, ECPAS, GSN, PDCL, SCAI, PBX3, SLC2A8, NIBAN2, CFAP157, TOR2A, ST6GALNAC4, MIR3154, SPTAN1, LOC101929270, DYNC2I2,
PKN3, TBC1D13, ENSG00000289933, ABL1, LOC128092248, MED22, RPL7A, OLFM1, LOC101928525, NACC2, CARD9, ENSG00000289701, NALT1, MIR4674, EGFL7, SNHG7, ARRDC1, ENSG00000283411, EHMT1, ENSG00000169093, ENSG00000169084, ZBED1, STS, PUDP, MIR4767,
PIGA, CTPS2, SCML1, MAGEB1, MAGEB16, FTH1P29, BCOR, ENSG00000288856, LINC03099, UBA1, ELK1, ZNF630, AC244636.3, EBP, ENSG00000286268, PRAF2, ENSG00000280116, AL158055.1, AC233976.1, TRO, ENSG00000227486, MSN, MIR223HG, IL2RG, ENSG00000285171,
ACSL4, ENSG00000289365, TMEM164, DOCK11, ENSG00000101883, NKAPP1, ENOX2, RBMX, ATP11C, MAGEC1, MAGEA8, ENSG00000230899, MTM1, CSAG1, MAGEA12, CSAG4, MAGEA1, ENSG00000063587, TMEM187, UBL4A, RPS4Y1, AC006040.1, DDX3Y, TTTY14, BCORP1,
TXLNGY, EIF1AY, TTTY10, LINC01409, ENSG00000272438, SAMD11, LOC100288175, LINC01342, AL590822.1, ENSG00000238164, AL008733.1, AL139823.1, RPL22, ICMT, ICMT-DT, HES3, GPR153, PHF13, THAP3, DNAJC11, ENSG00000225126, PER3, Z98884.1, ENSG00000232912, SPSB1,
SLC25A33, PIK3CD, CTNNBIP1, DISP3, RNU5E-1, AL021155.5, MIIP, TNFRSF8, VPS13D, FHAD1, AGMAT, TMEM82, SPEN, SPEN-AS1, SRARP, ENSG00000285853, NBPF1, ENSG00000288636, ARHGEF10L, AL031005.2, ENSG00000236216, NBPF3, ENSG00000283234, ASAP3, NIPAL3,
SRRM1, MIR4425, CNKSR1, UBXN11, CD52, HMGN2, RPS6KA1, ARID1A, ENSG00000290006, NR0B2, KDF1, TRNP1, TMEM200B, MECR, LINC01756, ENSG00000229167, KPNA6, LCK, RNF19B, AZIN2, GJB3, ZMYM4, AGO4, MNMIP1, AIRIM,
PPT1, ENSG00000290111, ZFP69B, ZFP69B-DT, ENSG00000272145, CITED4, ENSG00000287587, RIMKLA, C1orf50, ENSG00000283580, ENSG00000288955, ATP6V0CP4, C1orf210, ATP6V0B, ENSG00000285649, LOC107984948, RNF220, RPS8, AL592166.1, SNORD55, ZSWIM5, RAD54L, MKNK1, EPS15-AS1, ZYG11B,
ZYG11A, ENSG00000225675, IFT25, LRRC42, MIR4422HG, LINC01767, CYP2J2, KANK4, DOCK7, MIR6068, GADD45A, WLS, AL513166.1, ACADM, ENSG00000230863, RABGGTB, SNORD45C, PIGK, ENSG00000289212, CTBS, ENSG00000284882, MCOLN2, AC092807.3, LRRC8B, AL596214.1,
CDC7, ENSG00000226773, DIPK1A, GCLM, CDC14A, DPH5, DPH5-DT, S1PR1, WDR47, EPS8L3, KCNA2, CD53, RNU6-792P, TMIGD3, ADORA3, PPM1J, ENSG00000261595, TAFA3, PTPN22, ENSG00000225650, TENT5C, TENT5C-DT, SPAG17, LOC105378930, NBPF8,
ENSG00000290121, PIAS3, ENSG00000244619, PEX11B, GNRHR2, HJV, RNVU1-6, ENSG00000233396, AC239799.2, LOC124904613, NBPF12, FMO5, GPHRB, RNVU1-22, RNU2-17P, GOLPH3L, CERS2, AL590133.1, CGN, TUFT1, AL365436.2, S100A10, FLG-AS1, PRR9, ENSG00000238279,
S100A6, S100A5, S100A16, SNAPIN, GATAD2B, LOC101928059, RAB13, IL6R, ZBTB7B, GBA1LP, ASH1L-AS1, LOC124904686, CRABP2, HDGF, PRCC, NTRK1, AIM2, IGSF8, PEX19, ITLN1, TSTD1, ENSG00000270149, USP21, PPOX, ENSG00000290115,
MIR5187, AL831711.1, FCGR2A, RGS5-AS1, ENSG00000225122, MGST3, ENSG00000203307, TADA1, CD247, AL359962.3, ENSG00000227776, GPR161, LOC101928565, ATP1B1, ENSG00000289466, SELL, SUCO, Z97198.1, PRDX6, PRDX6-AS1, KIAA0040, RASAL2, RASAL2-AS1, SOAT1, ENSG00000230124,
IER5, ENSG00000289573, RNASEL, ENSG00000289099, ENSG00000285847, ENSG00000286378, GS1-204I12.4, GLRX2, ASPM, LHX9, LINC00862, ZNF281, INAVA, IPO9, IPO9-AS1, ELF3, ENSG00000234678, AL691482.3, LGR6, ACTG1P25, ENSG00000291234, TMEM183A, BTG2, BTG2-DT, ATP2B4,
LAX1, NFASC, AC096675.1, RBBP5, TMCC2, LEMD1-DT, BLACAT1, CDK18, SLC45A3, NUCKS1, RAB29, AC119673.1, FCMR, CD55, IRF6, ENSG00000289700, LPGAT1, LPGAT1-AS1, NENF, LOC105372906, AC092803.1, AC092803.4, BATF3, ANGEL2, PTPN14,
MTARC1, ENSG00000286231, ENSG00000227925, TLR5, LOC124904522, SUSD4, TP53BP2, ENSG00000288999, SEPTIN7P13, ENSG00000291068, RN7SKP49, LBR, H3-3A, ENSG00000272562, ENSG00000270598, RPL34P7, PSEN2, CDC42BPA, LOC105373289, C1orf35, IBA57-DT, H2BC27P, RNA5SP18, NUP133, ENSG00000223635,
ABCB10, SIPA1L2, MAP10, PCNX2, ENSG00000251508, MAP3K21, SLC35F3, TARBP1, LINC01348, EDARADD, LOC105373220, CHRM3-AS2, ENSG00000270859, ENSG00000289439, DESI2, ENSG00000272195, TRIM58, OR2T10, ENSG00000234556, ENSG00000289994, AKR1C3, LOC124900291, ENSG00000242147, ASB13, RBM17,
LINC02649, CAMK1D, SEPHS1, ENSG00000289585, AL355870.1, OLAH, TRDMT1, MIR1915, MIR1915HG, MLLT10, AL158211.3, SPAG6, PRTFDC1, AL512598.1, ENSG00000285859, THNSL1, ANKRD26, LRRC37A6P, ENSG00000289412, ARHGAP12, ENSG00000217094, ENSG00000233825, PARD3, CCNY, ENSG00000271335,
ENSG00000226808, AL137026.3, RASSF4, TMEM72-AS1, AL353801.3, PRKG1, BICC1, CDK1, JMJD1C-AS1, HNRNPH3, PBLD, RUFY2, KIFBP, LRRC20, PALD1, PRF1, ADAMTS14, LOC105378353, PSAP, ENSG00000230526, ENSG00000289592, ASCC1, ANAPC16, MICU1, USP54,
PLAU, ZNF503, ZNF503-AS2, ZMIZ1-AS1, PPIF, DYDC1, DYDC2, TSPAN14, BMPR1A, AC067750.1, ENSG00000271880, ENSG00000272734, AL136982.7, IFIT5, PANK1, ENSG00000224851, ENSG00000252993, CYP26A1, ALDH18A1, PIK3AP1, GOLGA7B, GOLGA7B-DT, CNNM1, GOT1, GOT1-DT,
SLC25A28, ENSG00000260475, DNMBP, ENSG00000231188, SCD, PAX2, SFXN3, KCNIP2, PPRC1, PSD, C10orf95-AS1, C10orf95, ENSG00000272933, SLK, ENSG00000289744, LOC102724351, SFR1, XPNPEP1, GPAM, ENSG00000234393, ADRB1, TRUB1, ENO4, HSPA12A, PDZD8,
SFXN4, TACC2, EEF1AKMT2, ENSG00000258539, PTPRE, MKI67, INPP5A, ENSG00000232903, LINC01168, AL592071.1, CALY, PTDSS2, EPS8L2, AP006621.4, SLC25A22, PANO1, PNPLA2, AP006621.1, POLR2L, AP2A2, BRSK2, CTSD, ENSG00000230834, NAP1L4, ART5,
PGAP2, STIM1, STIM1-AS1, AC090587.2, MIR4687, OR52Z1, TRIM6, TRIM6-TRIM34, TRIM3, TPP1, PPFIBP2, AC107884.2, CYB5R2, TUB, AKIP1, LINC02709, ENSG00000254554, ADM, LOC101928053, ENSG00000286959, AC124276.1, FAR1, ENSG00000254791, ENSG00000256206, CYP2R1,
CALCB, NUCB2, NCR3LG1, AC124798.2, KCNJ11, ENSG00000255270, SVIP, AC006299.1, ENSG00000285283, ENSG00000278822, CD59, NAT10, ENSG00000289526, FJX1, HSD17B12, ALKBH3-AS1, AC087521.3, CD82, ENSG00000254497, LINC02716, CRY2, SPI1, MTCH2, APLNR, SLC43A1,
YPEL4, ENSG00000290827, ENSG00000254601, GLYATL1-AS1, FAM111B, ENSG00000289635, LOC102723575, RN7SKP192, OR10Y1P, STX3, TCN1, MS4A6A, VWCE, SAXO4, LRRC10B, MIR4488, RPLP0P2, MIR1908, FADS3, ASRGL1, AP003306.2, AP003064.2, AP001363.2, AHNAK, HNRNPUL2,
HNRNPUL2-BSCL2, SLC3A2, CHRM1-AS1, PLAAT3, ENSG00000288852, CCDC88B, RPS6KA4, SLC22A11, ENSG00000289058, PPP2R5B, SNX15, ENSG00000270775, CAPN1, CAPN1-AS1, CDC42EP2, LOC105369344, ENSG00000289231, ENSG00000289259, SCYL1, FAM89B, EHBP1L1, ENSG00000289339, CCDC85B, GAL3ST3, NPAS4,
CCS, CCDC87, RBM4B, RHOD, RAD9A, TBC1D10C, PTPRCAP, GPR152, CABP4, ALDH3B1, CHKA, ENSG00000255236, LRP5, ENSG00000255606, ATG16L2, ENSG00000285693, AP002761.4, P2RY6, ARHGEF17, PGM2L1, AP001085.1, MIR548AL, RNF169, GDPD5, MOGAT2,
ACER3, GAB2, ME3, FZD4, FZD4-DT, NAALAD2, ENSG00000261645, AP003718.1, SLC36A4, VSTM5, PIWIL4, AMOTL1, ENSG00000245552, SESN3, ENSG00000270868, BIRC3, TMEM123, TMEM123-DT, DYNC2H1, PDGFD, CASP4, ACAT1, AP002433.1, ZC3H12C, LOC102723966,
LOC100132078, C11orf52, ENSG00000230911, ZBTB16, ENSG00000289230, ENSG00000235910, CD3E, ENSG00000255239, CENATAC, ENSG00000255121, CBL, RNF26, LOC124902771, SC5D, SCN3B, ST3GAL4, GSEC, FLI1, ADAMTS15, MIR4697, LINC02731, ACAD8, THYN1, ENSG00000289832, AC005342.2,
ENSG00000246627, SCNN1A, VAMP1, ENSG00000269968, CHD4, PTMS, P3H3, ATN1, MIR141, U47924.1, LINC00612, A2M-AS1, A2M, ENSG00000214826, LOC374443, YBX3, LRP6, CREBL2, HEBP1, HTR7P1, AC023790.2, FAM234B, RNU6-491P, H2AJ, ENSG00000289909,
ENSG00000255727, PLEKHA5, ENSG00000250166, C2CD5, IRAG2, RASSF8, RASSF8-AS1, INTS13, FGFR1OP2, SINHCAF, ENSG00000276058, DNM1L, PKP2, REDIC1, PUS7L, IRAK4, TMEM117, LOC124902923, RAPGEF3, ENSG00000269514, ADCY6, ADCY6-DT, DDX23, TUBA1A, TROAP,
SPATS2, AQP6, SMAGP, AC068987.2, ACVRL1, AC025259.1, ENSG00000241146, SOAT2, ESPL1, ATF7, ATF7-NPFF, HOXC9, HOXC5, COPZ1, ENSG00000289854, ITGA5, PDE1B, OR10AE3P, AC025162.2, ESYT1, AC034102.6, ANKRD52, ENSG00000274823, TIMELESS, SNORD59A,
PTGES3, MBD6, AGAP2, MARCHF9, CYP27B1, USP15, MIR6125, AVPR1A, ENSG00000279444, DPY19L2, HMGA2, RAB3IP, RAB3IP-DT, TSPAN8, FAABTP, AC011601.1, RAB21, LOC100128674, LINC02882, ENSG00000257364, ENSG00000257497, NAP1L1, OSBPL8, ENSG00000257526, ENSG00000258128,
TMTC3, CEP290, ATP2B1, ATP2B1-AS1, LINC01619, NUDT4, ENSG00000258271, PLXNC1, AC073655.3, VEZT, FGD6, HAL, ENSG00000257878, LTA4H, RN7SL88P, UTP20, GNPTAB, NT5DC3, ENSG00000257327, HCFC2, GLT8D2, C12orf75, TCP11L2, TMEM263-DT, AC078929.1

Transcription factor: GABPA (GA binding protein transcription factor subunit alpha)
